# PMC7007431 F1

Organism: Homo sapiens
Source: Enrichr library PFOCR Pathways 2023
Set type: genes read from a pathway figure of a published paper
Resource: https://pfocr.wikipathways.org/

Genes (9):
ATF4, FBXW7, MTHFD1, MTHFD2L, MYCN, PHGDH, PSAT1, PSPH, SHMT1

Study: PMC7007431
